MP:0005460 abnormal leukopoiesis
Mus musculus, Enrichr library MGI Mammalian Phenotype 2017

Set type: genes associated with a phenotype

Genes (9):
Bcl2, Bcl2l11, Cd27, Cxcr4, Hmgb3, Il3ra, Pdcd1, Runx1, Spi1
